SWI6 (transcriptional regulator SWI6)
Saccharomyces cerevisiae, TFLink, small- and large-scale evidence

Targets (105):
APE1, APT2, ARA2, ARB1, ARG80, ATP1, BBP1, BOP3, BUD31, BUD9, CAP1, CCW12, CCW22, CDC26, CDC6, CIS3, CIT1, CLB2, CLB6, CLN1, CLN2, CMC4, CRH1, CSI2, CWP2,
DIN7, ECM33, ELO1, ENV9, ERG5, EXG1, EXO5, FKS1, FKS3, GAS1, GAT2, GIC1, GIC2, GID8, HCM1, HIT1, HOG1, HSL1, ICY1, IGD1, LAC1, LPX1, LSM4, MFM1, MID2,
MNN1, MNN5, MSB2, NDD1, NUD1, OCH1, PCL1, PCL2, PDR16, PEX28, PHM8, PHO4, PMA1, POP3, PPN1, PRY2, PSA1, PTP3, QCR6, RBA50, REV7, RPL14A, RPL15B, RPL18B, RRT15,
SBP1, SCW10, SCW4, SEC59, SFT1, SIM1, SKG6, SLM4, SNA2, SPB1, SPO20, SRL1, SUR1, SVS1, SWE1, SWH1, SWI4, SWI6, TGL5, TOS1, TOS6, TY1A-DR4, TY1B-DR4, TY3A-G, TY3B-G,
VOA1, WSC2, YHP1, YOX1, YSY6
